GO0043044 atp dependent chromatin remodeling
Mus musculus, miEAA, miRWalk GO mature

microRNAs (3):
mmu-mir-100, mmu-miR-136-5p, mmu-miR-324-3p
